Organism: Homo sapiens
Source: Gene Ontology annotations
Aspect: biological process
Evidence codes: IEA electronic annotation; IMP mutant phenotype; ISS sequence or structural similarity

Genes annotated directly (5):
- ADAMTS9 (ADAM metallopeptidase with thrombospondin type 1 motif 9): involved in, ISS
- HES1 (hes family bHLH transcription factor 1): involved in, IEA
- LRP1 (LDL receptor related protein 1): involved in, ISS
- TBX1 (T-box transcription factor 1): involved in, ISS
- TGFBR2 (transforming growth factor beta receptor 2): involved in, IMP PMID:20101701

Genes annotated directly: involved in, ISS; IEA (5):
PDGFRB, TBX2, TFAP2B, JAG1, FOXH1

Further genes annotated to more specific terms (15):
ACVRL1, BMPR1A, COL3A1, DLL4, EFEMP2, ENG, HEY1, HEY2, MIR143, MIR145, MYLK, PROX1, RBPJ, SOX4, TGFB2

GO term: aorta morphogenesis
The process in which the anatomical structures of an aorta are generated and organized. An aorta is an artery that carries blood from the heart to other parts of the body.
Identifier: GO:0035909
Parent terms: is a artery morphogenesis; part of aorta development
Child terms with annotated genes: ascending aorta morphogenesis (4); dorsal aorta morphogenesis (7); aorta smooth muscle tissue morphogenesis (6)
